PMC7429843-41419 2020 2878 MOESM10 ESM.xlsx-Sheet1-up-regulated Genes
Homo sapiens, Enrichr library Rummagene signatures

Study: PMC7429843
Set type: gene sets mined from supplementary tables of open-access papers
Resource: https://rummagene.com/

Labelled up (283):
ABCA7, ACTA2, ADAMTS13, ADAP2, ADM2, AGBL2, AMDHD1, AMIGO3, ANKS6, APOBEC3B, APOBEC3D, APOBEC3F, APOBEC3G, APOBEC3H, ARHGAP27, ARHGEF37, ARHGEF5, ARRDC4, AS3MT, ASF1B, ASPHD2, ATF3, AVPI1, B4GALNT1, BBS4,
BDKRB1, BLVRB, BRF2, BRME1, BRPF3, BTG2, C1QTNF6, C1RL, C3AR1, C5AR1, CABP1, CACNB3, CAMK1G, CBX4, CCDC157, CCNE2, CD22, CD83, CDC25A, CDC6, CDCA5, CDKN1A, CENPQ, CEP19, CERS1,
CFAP251, CHAC1, CHAF1B, CLGN, CLSPN, CREM, CTH, CYP27A1, DDIT3, DDIT4, DHRS13, DHRS3, DHX58, DMC1, DMPK, DNAH17, DNAJB9, DNHD1, DONSON, DSN1, DUSP1, DYNLT2B, E2F2, E2F8, EGR1,
ENO2, ESCO2, FAM111A, FAM161B, FAM43A, FBF1, FCER1G, FCGBP, FICD, FKRP, FLCN, FLRT1, FOSB, FRMD8, FRMD8P1, FUT1, GAA, GABARAPL1, GABARAPL3, GAD1, GCH1, GDF15, GLIPR2, GPR137, GPR162,
GPR35, GRAMD1C, GRHL1, HAUS5, HCN3, HELLS, HESX1, HEY1, HLA-DMA, HPSE, HS1BP3, IBA57, IFI30, IFI44, IFI44L, IL18R1, IL23A, IL27RA, IL2RB, IL4I1, INHBE, INPP1, IQCC, IRF7, ISG20,
ITGAX, ITPKA, JAK3, JOSD1, JUNB, KCNE3, KIAA0513, KLF4, KLHDC7B, KLHL22, KLHL27, LAT, LCAT, LIPH, LMF2, LMTK1, LPAR2, LRRC56, LTA, LY96, MAPK11, MASTL, MCM10, MCOLN1, MED31,
MEI1, MERTK, MICA, MICB, MLLT11, MNMIP1, MORN3, MOXD1, MPZ, MTERF1, MTHFS, MUC20, MUTYH, MX1, MX2, MXD1, MYH3, MYLK4, MYO15A, NCF2, NDOR1, NEK8, NEU1, NFKBIB, NFKBID,
NIPA1, NMNAT1, NOTCH3, NRIP3, NXPH4, OAS1, OAS2, OAS3, OASL, OAZ3, ODAD4, OLR1, OPN4, OSCAR, OSGIN1, PABIR3, PABPC1L, PATL2, PEAR1, PELI1, PLA2G4C, PLXNC1, PMAIP1, PNPLA1, POLD3,
POPDC2, POU6F1, PPCDC, PPM1N, PPP1R15A, PSMC3IP, PSPH, PTGIR, PTGS1, PTPRH, QRICH2, RAP1GAP, RASGRP3, RASL10A, RASSF1, RDH5, REEP2, RHBDD2, RIBC1, RILP, RND1, RPGRIP1, RRM2, RSPH3, S1PR2,
SAMHD1, SAT1, SDS, SEL1L3, SEMA6B, SERTAD1, SESN2, SFN, SH2B2, SH2D2A, SH3PXD2B, SH3TC1, SLAMF7, SLC12A5, SLC26A11, SLC6A8, SLFN11, SLFN13, SMOX, STC2, STOX2, SWI5, TCF19, TEX14, TIRAP,
TJAP1, TMEM107, TMEM154, TMEM217, TMEM217B, TMEM91, TNFRSF10A, TNFRSF10B, TNFRSF10C, TNFRSF10D, TNFRSF8, TNFRSF9, TNFSF9, TNXA, TNXB, TP73, TRIB3, TRIM36, TSC22D3, TSNAXIP1, TSPYL2, TTC39A, TXNIP, UCK1, UCN,
USP18, USP41P, VSIG10L, WNK4, ZCWPW1, ZFAND2A, ZNF473, ZNF503
